# PD218051

Organism: Homo sapiens
Source: Probes & Drugs

Targets (25):
- CAMK2G (calcium/calmodulin dependent protein kinase II gamma): biochemical pActivity 5.4
- CDC42BPA (CDC42 binding protein kinase alpha): biochemical pActivity 5.2
- GSK3B (glycogen synthase kinase 3 beta): biochemical pActivity 5.6
- RPS6KB1 (ribosomal protein S6 kinase B1): biochemical pActivity 5.3
- EPHA2 (EPH receptor A2): biochemical pActivity 5.6
- CLK2 (CDC like kinase 2): biochemical pActivity 5.8
- LIMK1 (LIM domain kinase 1): biochemical pActivity 5.8
- LCK (LCK proto-oncogene, Src family tyrosine kinase): biochemical pActivity 5.6
- CSF1R (colony stimulating factor 1 receptor): biochemical pActivity 6.7
- FRK (fyn related Src family tyrosine kinase): biochemical pActivity 5.9
- STK3 (serine/threonine kinase 3): biochemical pActivity 5.4
- ROCK2 (Rho associated coiled-coil containing protein kinase 2): biochemical pActivity 5.3
- PLK3 (polo like kinase 3): biochemical pActivity 5.3
- STK17A (serine/threonine kinase 17a): biochemical pActivity 5.6
- MAP4K4 (mitogen-activated protein kinase kinase kinase kinase 4): biochemical pActivity 5.3
- FLT3 (fms related receptor tyrosine kinase 3): biochemical pActivity 5.9
- GSK3A (glycogen synthase kinase 3 alpha): biochemical pActivity 5.1
- CAMK2B (calcium/calmodulin dependent protein kinase II beta): biochemical pActivity 5.5
- PKN2 (protein kinase N2): biochemical pActivity 5.1
- CDK2 (cyclin dependent kinase 2): biochemical pActivity 5.3
- DYRK1A (dual specificity tyrosine phosphorylation regulated kinase 1A): biochemical pActivity 5.6
- CLK4 (CDC like kinase 4): biochemical pActivity 6.3
- MAPK1 (mitogen-activated protein kinase 1): biochemical pActivity 5.1
- PIM1 (Pim-1 proto-oncogene, serine/threonine kinase): biochemical pActivity 5.7
- CAMK2D (calcium/calmodulin dependent protein kinase II delta): biochemical pActivity 5.2
